Gene list: PECAPJ49
Species: Homo sapiens
Database: Harmonizome dataset CCLE Cell Line Gene Expression Profiles
Description: cell line derived from upper_aerodigestive_tract (Cancer Cell Line Encyclopedia)
Set type: cell line
Association: gene-cell line associations by differential expression of gene across cell lines
Measurement: gene expression by microarray

High expression (130):
LINC00485, EFHD2, HCG4, SPACA9, RPS20, TRMO, NOP14-AS1, PICSAR, CCDC127, TSBP1, PSORS1C1, KLC3, TMEM184B, PSMB6, RACGAP1P1, SPRR2C, SDC4, CIMAP1C, NR6A1, RFPL1, UBQLN1, TMEM40, METTL26, USB1, H2BC3,
CCDC140, OR2F1, RNASE7, ZNF385A, LMAN2L, CCNB1, EMC1, ICAM1, PSMB7, SLC31A2, GRM3, CXorf58, PEF1, GSDMD, SACK1H, CCN6, SEC22A, GPN2, NTSR2, KIR2DL1, SELENOT, KPTN, SERPINB4, KRT31, ULBP2,
CFAP251, AK8, CSTL1, TP53TG1, OR5E1P, RPL3L, GPR107, PHPT1, IL36G, ZSCAN12P1, LYLDT1, KCTD11, COQ7, FSCN2, HRAS, AURKA, PI4K2A, RPN1, MT4, ANKUB1, P3H2, TIPE1, MT1X, EIF6, RPE65,
SWI5, H2BC9, DOLPP1, TAF10, LUZP1, PDE6H, SLC25A51, LOC100507033, SERPINB3, PPP1R14C, MROH1, SOX15, CLMB, NCLN, DNAJB8-AS1, PPP4R4, B9D1, KLK5, EXT2, CCL7, MRGPRX3, MED27, H3C7, XYLT2, CCDC24,
FAM181A-AS1, AHDC1, HPCAL4, UMPS, SLC22A1, BNC1, MRPL52, OR10H3, CRB3, FXYD5, LHPP, CERS3, MESD, C9, DBF4, ACAD9, VNN3P, PARP11, SLC9A1, CCNK, COX7B2, LOC574538, CASC2, KRT15, SDR42E1,
TREM1, MRPL54, LRRIQ3, LCN2, IL1B

Low expression (266):
TRIML1 SLC5A11 PTCD3 TDRD10 CNTNAP4 RNF186 SMAD4 YWHAH-AS1 ZNF398 KRTAP4-5 DCAF8 DENND4B ASH1L CATSPERG SGSM3 POFUT3 OLFML1 SPATC1 DCAF1 LINC02860 HMX2 CDNF MGC27345 EWSAT1 CCDC60
LOC728175 WAC ZNF800 ACER1 ZNF767P JTB FREY1 MEX3C PLAC8L1 DUSP12 BTNL2 BPIFB2 KCNH8 LTAP1 EXOC4 MYCNOS RAD54L2 POGK CHRM4 ARHGEF11 LMNTD1 ACTL7A C1orf220 YY1AP1 PRPF38B
CSDE1 FAAH2 ADCY5 TTBK1 SSUH2 TRAPPC9 SPNS3 TIA1 CFTR GPR4 ERN1 SPMIP6 PAXIP1 BRICD5 ACBD5 YME1L1 KCNAB3 PIGQ FETUB KATNAL2 ITIH5 PCM1 NFATC4 LOC100506125 OPN1SW
DNAJC5G CIMAP1D TACR3 CYP3A4 UFC1 UBE2Q1 ITGA7 FUT5 TAFAZZIN ALKBH2 SLC28A2 FAM163A TP53 LAMTOR5 AMHR2 CCDC62 NEMF NPVF ZDHHC19 STX1B POU6F2 SETDB1 TRAPPC8 PNCK ACAN
CCSER1 KRT2 SLC22A7 CDYL2 ZBED3 LRPPRC DAP3 SNAP25 CPNE9 CLK2 ME2 PAXBP1 MMP26 CD244 ANKRD23 TRBV25-1 HTR1A ZNF786 TTC31 DACT2 FTCD TRIM33 ITGB1BP2 SSTR1 PABPC1L2B
TBL1Y S100B LOC100506858 COL23A1 RBM5 PIM2 USP39 CHIT1 APOOL COPA SLC45A2 CHRNA9 KCNA3 PPOX CMTM5 ZNF789 ZNF277 PTH1R GRM6 KHDC4 HIPK1 PTGR2 STRIP1 NDUFA5 ATRX
RIC3 USP34 LOC100507311 REPIN1 CD300C TMEM100 TAS2R5 ZNF37A P2RY12 ZNF566 C20orf173 LGALS4 GNG3 KCNK12 CYP2C9 LYNX1 TAS2R13 TAS2R38 ELAC1 ZNF777 RBMX LMO3 CXCL9 RIT2 MRAP
MIEF1 KCNH7 LOC100506813 ZNF567 MTR PNRC2 SMO LAG3 TMED6 IMMP2L ZNF589 CACNA1H SH2B1 NARS1 DDX20 LOC100505498 FOLH1 ZNF571 FLJ39080 PYGO2 PSD2 CASKIN1 GNAT2 TASOR2 KCNA1
IVNS1ABP SMG9 ZNF420 KMT2C GNL3 KRTAP11-1 SLC2A5 KCNMB1 CDC123 ZNF621 GPR174 GPD1L LOC283588 CCT8 DELEC1 FNBP4 AANAT STPG2 MEPE USP49 ACOT12 SLC2A11 LINC00523 IL21 PLCXD3
SLC25A45 FOXN2 GSTK1 LUC7L2 ZNF84 POLR1A NKD1 USP29 KRABD1 OGN EPC1 ALG13 ZKSCAN8 YY2 TCP11 MTPAP SMCP DNAH8 ANO3 RAB40A PWRN1 COLQ FIMP1 GPR12 GON4L
GDAP2 MRGPRX2 OR2C1 INHBC ZNF850 VGF PNN DCLRE1C LOC285095 FASTK TEKT2 EIF1AX SETD2 ZNF75D APPL1 RPL31
